Organism: Mus musculus
Source: MSigDB 2026.2.Mm, Mammalian Phenotype Ontology

Members (26):
Cdk5rap2, Crx, E2f1, Eml1, Fancd2, Fanci, Fign, Fzd4, Irs2, Lamb2, Lrp5, Mab21l2, Map3k1, Mitf, Mta1, Myd88, Ntrk2, Pax6, Prph2, Rorb, Rpl24, Ticam1, Tlr4, Trp53bp2, Vsx2,
Yap1

Set: MP_ABNORMAL_RETINA_DEVELOPMENT
anomaly in any of the steps during embryogenesis that produce the nerve layer lining in the back of the eye which senses light, and creates impulses that travel through the optic nerve to the brain
Exact source: MP:0009772
